# rno-miR-410-3p

Organism: Rattus norvegicus
Source: miRDB v6.0
Method: targets predicted by MirTarget, scored from 50 to 100; a score above 80 is most likely real

Predicted targets, score 80 to 90 (48):
- Adm (adrenomedullin)
- Aff4 (ALF transcription elongation factor 4)
- Arl13b (ARF like GTPase 13B)
- Blzf1 (basic leucine zipper nuclear factor 1)
- Bmpr1a (bone morphogenetic protein receptor type 1A)
- C8a (complement C8 alpha chain)
- Cdk17 (cyclin-dependent kinase 17)
- Chic2 (cysteine-rich hydrophobic domain 2)
- Chtop (chromatin target of PRMT1)
- Dctn6 (dynactin subunit 6)
- Efcab7 (EF-hand calcium binding domain 7)
- Epha5 (EPH receptor A5)
- Etv6 (ETS variant transcription factor 6)
- Exoc6 (exocyst complex component 6)
- Fmr1 (fragile X messenger ribonucleoprotein 1)
- Gng5 (G protein subunit gamma 5)
- H2ac25 (H2A clustered histone 25)
- Hdip1 (HDAC and MIER1 interacting protein 1)
- Jrkl (JRK-like)
- Klf6 (KLF transcription factor 6)
- Lmtk2 (lemur tyrosine kinase 2)
- Mab21l1 (mab-21 like 1)
- Ncoa4 (nuclear receptor coactivator 4)
- Nfyb (nuclear transcription factor Y subunit beta)
- Nmt1 (N-myristoyltransferase 1)
- Nr3c1 (nuclear receptor subfamily 3, group C, member 1)
- Olr1271 (olfactory receptor 1271)
- Pdia4 (protein disulfide isomerase family A, member 4)
- Polr1f (RNA polymerase I subunit F)
- Pros1 (protein S)
- Ptpn21 (protein tyrosine phosphatase, non-receptor type 21)
- Rere (arginine-glutamic acid dipeptide repeats)
- Rin2 (Ras and Rab interactor 2)
- Rp2 (RP2 activator of ARL3 GTPase)
- Scamp5 (secretory carrier membrane protein 5)
- Sh3glb1 (SH3 domain -containing GRB2-like endophilin B1)
- Shank2 (SH3 and multiple ankyrin repeat domains 2)
- Siva1 (SIVA1, apoptosis-inducing factor)
- Slc25a42 (solute carrier family 25, member 42)
- Slit3 (slit guidance ligand 3)
- Stmp1 (short transmembrane mitochondrial protein 1)
- Tafa5 (TAFA chemokine like family member 5)
- Tbx4 (T-box transcription factor 4)
- Trmt11 (tRNA methyltransferase 11)
- Wnt3 (Wnt family member 3)
- Zbtb44 (zinc finger and BTB domain containing 44)
- Zdhhc15 (zDHHC palmitoyltransferase 15)
- Zer1 (zyg-11 related, cell cycle regulator)

Predicted targets, score 90 to 100 (36):
- Wdr44 (WD repeat domain 44)
- Ash2l (ASH2 like histone lysine methyltransferase complex subunit)
- Rc3h2 (ring finger and CCCH-type domains 2)
- Vegfa (vascular endothelial growth factor A)
- Osbpl8 (oxysterol binding protein-like 8)
- Orc6 (origin recognition complex, subunit 6)
- Kat6a (lysine acetyltransferase 6A)
- Tec (tec protein tyrosine kinase)
- Prdm11 (PR/SET domain 11)
- Ipo7 (importin 7)
- Ppp6r1 (protein phosphatase 6, regulatory subunit 1)
- Cdk13 (cyclin-dependent kinase 13)
- Srsf11 (serine and arginine rich splicing factor 11)
- Smad7 (SMAD family member 7)
- Smarca1 (SNF2 related chromatin remodeling ATPase 1)
- Ppp1r2 (protein phosphatase 1, regulatory (inhibitor) subunit 2)
- Nppc (natriuretic peptide C)
- Cdh11 (cadherin 11)
- Usp33 (ubiquitin specific peptidase 33)
- Mob1b (MOB kinase activator 1B)
- Tlr2 (toll-like receptor 2)
- Crebrf (CREB3 regulatory factor)
- Ets1 (ETS proto-oncogene 1, transcription factor)
- Gad1 (glutamate decarboxylase 1)
- Csgalnact2 (chondroitin sulfate N-acetylgalactosaminyltransferase 2)
- Cbfb (core-binding factor subunit beta)
- Elavl4 (ELAV like RNA binding protein 4)
- Hivep1 (HIVEP zinc finger 1)
- Caps2 (calcyphosine 2)
- Ndfip2 (Nedd4 family interacting protein 2)
- Bpnt1 (3'(2'), 5'-bisphosphate nucleotidase 1)
- Creb5 (cAMP responsive element binding protein 5)
- Cldn10 (claudin 10)
- Dlg3 (discs large MAGUK scaffold protein 3)
- Gpr160 (G protein-coupled receptor 160)
- C8h11orf87 (similar to human chromosome 11 open reading frame 87)
